Organism: Homo sapiens
Source: Enrichr library Rare Diseases AutoRIF ARCHS4 Predictions
Set type: genes associated with a disease
Resource: https://amp.pharm.mssm.edu/geneshot/

Genes (200):
HKDC1, SLC2A2, CPO, ERICH4, OAT, CLCA1, ITLN2, DPP4, MYO1A, OLFM4, SLC23A1, LGALS2, SOWAHA, LGALS4, SMIM24, INAVA, CES2, NLRP6, TKFC, PRSS8, NHERF4, SLC3A1, SLC10A2, PTPRH, CAPN5,
CYP2J2, ADTRP, VILL, FAM3B, AOC1, EPHX2, PRR15L, ALPI, OTC, UGT1A5, DGAT1, HSD11B2, TMEM45B, PRAP1, TM6SF2, GUCA2B, MISP, CDHR5, APOBEC1, ZG16, SLC17A4, CLDN15, FUT3, FABP6, CCL15-CCL14,
SLC51B, TMEM37, MEP1A, SLC15A1, SCIN, ENPEP, TDP2, SLC6A19, CMBL, TMIGD1, SLC7A9, MTTP, DMBT1, CCL25, FCGBP, CHP2, ENTPD5, PLS1, ACY1, APOA4, ENTPD8, SI, GSTA1, MUC13, CYP2C18,
GLYCTK, MUC17, MYO7B, TFF3, VIL1, UGT2B17, HSD17B11, TMEM176A, B3GALT5, AMN, MALRD1, MALL, ENPP7, GPA33, ACE, SLC9A3, SLC5A1, BTNL8, HHLA2, CDH17, CDHR2, SEC16B, C1orf115, MAOA, SLC5A9,
USH1C, SLC13A1, GBA3, PEPD, HNF4G, LRRC66, FABP2, SLC46A3, CLRN3, UNC5CL, CYP4F2, RP11-400G3.5, DHRS11, SLC6A20, MUC3A, REG3A, KCNJ13, FABP1, ANPEP, C11orf86, NAALADL1, PLB1, MGAM2, PBLD, GUCA2A,
NR1H4, XPNPEP2, CDX2, NAT2, MTMR11, CCDC68, AKR7A3, REG4, PPP1R14D, KRT20, PLA2G2A, ADGRG7, MS4A10, SDCBP2, SPINK4, CYP4F12, G6PC1, TMEM253, PHGR1, ALDOB, EPS8L3, PLCB3, HNF4A, TUBAL3, PCK2,
EPCAM, IL22RA1, CDC42EP5, HEPH, POF1B, ACE2, NR1I2, PLEKHG6, SLC1A1, ACSL5, KHK, DPEP1, TSPAN8, TMEM82, DEFA6, BAIAP2L2, CUBN, MEP1B, CLDN7, VNN1, SLC28A1, MGAM, GUCY2C, MOGAT2, SELENOP,
PCK1, SMPDL3A, SLC5A12, BCL2L15, BTNL3, DEFA5, TM4SF20, ADAMDEC1, SLC39A5, UGT2A3, RETNLB, SULT1A2, TRIM15, CDX1, ISX, GNA11, RBP2, ABCG2, LRRC19, C17orf78, SLC13A2, CREB3L3, GDA, AADAC, PLA2G12B

Gene list: Iminoglycinuria
